Organism: Homo sapiens
Source: Enrichr library PFOCR Pathways 2023
Set type: genes read from a pathway figure of a published paper
Resource: https://pfocr.wikipathways.org/

Genes (13):
- AKT3 (AKT serine/threonine kinase 3)
- BRAF (B-Raf proto-oncogene, serine/threonine kinase)
- CDH1 (cadherin 1)
- CDH2 (cadherin 2)
- EGR1 (early growth response 1)
- MDM2 (MDM2 proto-oncogene)
- NDRG1 (N-myc downstream regulated 1)
- PIWIL1 (piwi like RNA-mediated gene silencing 1)
- PML (PML nuclear body scaffold)
- PSCA (prostate stem cell antigen)
- PTEN (phosphatase and tensin homolog)
- TBX2 (T-box transcription factor 2)
- TBX3 (T-box transcription factor 3)

Set: PMC5228544 F1
Study: PMC5228544
